GO term: response to laminar fluid shear stress
Species: Homo sapiens
Database: Gene Ontology annotations
Description: Any process that results in a change in state or activity of a cell or an organism (in terms of movement, secretion, enzyme production, gene expression, etc.) as a result of a laminar fluid shear stress stimulus. Laminar fluid flow is the force acting on an object in a system where the fluid is moving across a solid surface in parallel layers. As an example, laminar shear stress can be seen where blood flows against the luminal side of blood vessel walls.
Identifier: GO:0034616
Parent terms: is a response to fluid shear stress
Child terms with annotated genes: cellular response to laminar fluid shear stress (31)
Aspect: biological process
Evidence codes: IDA direct assay; IEA electronic annotation; IEP expression pattern

Genes annotated directly (5):
- SMAD7 (SMAD family member 7): involved in, IEP PMID:9256479
- ABCA1 (ATP binding cassette subfamily A member 1): involved in, IDA PMID:15358760
- KLF2 (KLF transcription factor 2): involved in, IEA
- TGFB1 (transforming growth factor beta 1): involved in, IEA
- SMAD6 (SMAD family member 6): involved in, IEP PMID:9256479

Further genes annotated to more specific terms (30):
ADCY1, ADCY2, ADCY3, ADCY4, ADCY5, ADCY6, ADCY7, ADCY8, ADCY9, AKT1, ASS1, CAPN2, GNAS, KLF4, MAP2K5, MAPK7, MIR126, MTOR, NFE2L2, PDPK1, PKN2, PRKACA, PRKACB, PRKACG, PRKAR1A,
PRKAR1B, PRKAR2A, PRKAR2B, SREBF2, XBP1
